Cell type: Matn4 co-expressed, Embryonic fibroblasts
Species: Mus musculus
Database: singleCellBase
Papers: Optimal-Transport Analysis of Single-Cell Gene Expression Identifies Developmental Trajectories in Reprogramming
Tissue: Embryonic fibroblasts

Markers, PMID 30712874 (13):
Ccn3 Igfbp3 Eln Spats2l Pdgfrl Mfap4 Igfbp5 Igfbp4 Kcns1 Penk Mfap2 Matn4 Cpxm2
